# UCAUAGA

Organism: Rattus norvegicus
Source: miEAA, miRBase Seed family mature

microRNAs (1):
rno-miR-376b-3p
